Acetylsalicylic Acid Action Pathway
Rattus norvegicus, PathWhiz, Enrichment Map gene sets

Identifier: PW000128
Note: members projected from human orthologs

Genes (25):
- Ptgs1 (prostaglandin-endoperoxide synthase 1)
- Prxl2b (peroxiredoxin like 2B)
- Alox5 (arachidonate 5-lipoxygenase)
- Alox12 (arachidonate 12-lipoxygenase, 12S type)
- Ptgds (prostaglandin D2 synthase)
- Cyp2e1 (cytochrome P450, family 2, subfamily e, polypeptide 1)
- Akr1c3 (aldo-keto reductase family 1, member C3)
- Cyp4f4 (cytochrome P450, family 4, subfamily f, polypeptide 4)
- Gpx1 (glutathione peroxidase 1)
- Cyp4f18 (cytochrome P450, family 4, subfamily f, polypeptide 18)
- Alox15b (arachidonate 15-lipoxygenase, type B)
- Ptges (prostaglandin E synthase)
- Cyp2j4 (cytochrome P450, family 2, subfamily j, polypeptide 4)
- Alox15 (arachidonate 15-lipoxygenase)
- Tbxas1 (thromboxane A synthase 1)
- Ltc4s (leukotriene C4 synthase)
- Cyp2b2 (cytochrome P450, family 2, subfamily b, polypeptide 2)
- Cyp4f17 (cytochrome P450, family 4, subfamily f, polypeptide 17)
- Ptgs2 (prostaglandin-endoperoxide synthase 2)
- Ephx2 (epoxide hydrolase 2)
- Alox12b (arachidonate 12-lipoxygenase, 12R type)
- Lta4h (leukotriene A4 hydrolase)
- Ptgis (prostaglandin I2 synthase)
- Cbr1 (carbonyl reductase 1)
- Cyp2u1 (cytochrome P450, family 2, subfamily u, polypeptide 1)
